Structure: eye (part 3 of 7)
Species: Mus musculus
Database: Alliance of Genome Resources curated wild-type expression
Identifier: EMAPA:16198
Parent terms: is a sensory organ; part of head; part of visual system
Child terms with annotated genes: optic sulcus (7); optic eminence (18); optic pit (22); optic vesicle (150); lens placode (72); eye mesenchyme (149); optic cup (267); optic stalk (143); lens pit (121); eye surface ectoderm (29); cornea (628); lens vesicle (271); perioptic mesenchyme (95); retina (4953); hyaloid cavity (72); optic chiasma (52); eyelid (197); lens (1170); extrinsic ocular pre-muscle mass (17); conjunctival sac (73); intrinsic ocular muscle (1); sclera (74); optic choroid (54); presumptive iris (19); eye gland (410); eye muscle (177); eye surface region (198); lacrimal gland bud (8); uvea (189); eye epithelium (1013); eye neural ectoderm (17); eye anterior segment (1530); eye posterior segment (4959); aqueous drainage system (1); canthus (1); eye chamber (22); corneo-scleral junction (3); lens primordium (336); eye vasculature (25)
Aspect: anatomical structure
Further genes annotated only to more specific terms: 3246

Genes expressed here, continued:
- Fbp2: (TS28, RT-PCR)
- Fbxl22 (F-box and leucine-rich repeat protein 22): (TS28, knock-in reporter) PMID:24194600
- Fbxl5: (TS28, RT-PCR) PMID:23135277
- Fbxo11 (F-box protein 11): (TS28, knock-in reporter) PMID:24194600
- Fbxo30: (TS28, knock-in reporter) PMID:24194600
- Fbxo41: (TS28, knock-in reporter) PMID:24194600
- Fdft1: (TS22, RNA in situ) PMID:14681479; (TS28, RT-PCR) PMID:27008858
- Fdps: (TS22, RNA in situ) PMID:14681479
- Fdxacb1 (ferredoxin-fold anticodon binding domain containing 1): (TS28, knock-in reporter) PMID:24194600
- Ferd3l: (TS23, RT-PCR) PMID:11472856
- Fgd1: (TS28, RT-PCR)
- Fgf1: (TS22, RNA in situ) PMID:14681479
- Fgf10: (TS28, knock-in reporter) PMID:24194600
- Fgf12: (TS20, RNA in situ) PMID:19449303; (TS22, RNA in situ) PMID:14681479
- Fgf13: (TS22, RNA in situ) PMID:14681479
- Fgf14: (TS22, RNA in situ) PMID:14681479
- Fgf15: (TS22, RNA in situ) PMID:14681479
- Fgf18: (TS22, RNA in situ) PMID:14681479
- Fgf2 (fibroblast growth factor 2): (TS22, RNA in situ) PMID:14681479
- Fgf3 (fibroblast growth factor 3): (TS22, RNA in situ) PMID:14681479
- Fgf5: (TS22, RNA in situ) PMID:14681479
- Fgf8: (TS22, RNA in situ) PMID:14681479
- Fgf9: (TS28, RT-PCR); (TS22, RNA in situ) PMID:14681479; 1 more
- Fgfr1: (TS22, RNA in situ) PMID:14681479; (TS28, RT-PCR)
- Fgfr2: (TS24, RNA in situ) PMID:19449303; (TS21, RNA in situ) PMID:10821755; 2 more
- Fgfr3: (TS22, RNA in situ) PMID:14681479
- Fgfr4: (TS22, RNA in situ) PMID:14681479
- Fh1: (TS22, RNA in situ) PMID:14681479
- Fhl1: (TS22, RNA in situ) PMID:14681479
- Fitm2: (TS28, knock-in reporter) PMID:24194600
- Fjx1: (TS28, knock-in reporter) PMID:24194600
- Fkbp3: (TS22, RNA in situ) PMID:14681479
- Fkbp5: (TS28, RT-PCR)
- Fkbpl: (TS28, knock-in reporter) PMID:24194600
- Fli1: (TS17, RNA in situ) PMID:20059953; (TS17, RNA in situ) PMID:12466854; 4 more
- Flnb: (TS28, knock-in reporter) PMID:24194600
- Flot1 (flotillin 1): (TS22, RNA in situ) PMID:14681479
- Flot2: (TS28, RT-PCR)
- Flrt1 (fibronectin leucine rich transmembrane protein 1): (TS17, RNA in situ) PMID:16872596
- Flrt2: (TS18, RNA in situ) PMID:16872596
- Flrt3: (TS17, RNA in situ) PMID:16872596; (TS15, RNA in situ) PMID:16872596
- Flt1: (TS28, RT-PCR)
- Fmn1 (formin 1): (TS28, northern) PMID:2392150
- Fndc1 (fibronectin type III domain containing 1): (TS21, RNA in situ) PMID:11180952
- Fndc3b (fibronectin type III domain containing 3B): (TS28, knock-in reporter) PMID:24194600
- Fnta: (TS28, RT-PCR); (TS28, knock-in reporter) PMID:24194600
- Fos: (TS28, RT-PCR)
- Foxb2: (TS22, RNA in situ) PMID:14681479
- Foxc1: (TS24, knock-in reporter) PMID:10395790; (TS20, knock-in reporter) PMID:9635428; 1 more
- Foxc2: (TS20, RNA in situ) PMID:8674414; (TS17, RNA in situ) PMID:24146773; 4 more
- Foxd1: (TS20, RNA in situ) PMID:10498272; (TS22, RNA in situ) PMID:14681479
- Foxe3: (TS22, RNA in situ) PMID:14681479; (TS24, RT-PCR) PMID:10890982; 7 more
- Foxg1: (TS19, RNA in situ) PMID:20059953; (TS17, RNA in situ) PMID:20059953; 4 more
- Foxi1: (TS22, RNA in situ) PMID:14681479
- Foxi2: (TS28, knock-in reporter) PMID:24194600
- Foxi3 (forkhead box I3): (TS19, RNA in situ) PMID:23441037
- Foxj1: (TS28, RT-PCR) PMID:28666954; (TS28, RT-PCR) PMID:27965440; 3 more
- Foxj2: (TS22, RNA in situ) PMID:14681479
- Foxj3: (TS20, RNA in situ) PMID:15366017
- Foxl1: (TS22, RNA in situ) PMID:14681479
- Foxl2: (TS22, RNA in situ) PMID:11175783
- Foxm1: (TS22, RNA in situ) PMID:14681479
- Foxn2 (forkhead box N2): (TS19, RNA in situ) PMID:20059953
- Foxn3: (TS28, RT-PCR) PMID:20691664
- Foxn4: (TS18, RNA in situ) PMID:15618518; (TS22, RNA in situ) PMID:14681479; 1 more
- Foxo1: (TS19, RNA in situ) PMID:20059953; (TS17, RNA in situ) PMID:20059953; 2 more
- Foxo3: (TS28, knock-in reporter) PMID:24194600; (TS22, RNA in situ) PMID:14681479
- Foxp1: (TS28, knock-in reporter) PMID:24194600; (TS17, RNA in situ) PMID:20059953
- Foxp2: (TS20, RNA in situ) PMID:19449303; (TS24, RNA in situ) PMID:19449303
- Foxp4: (TS17, RNA in situ) PMID:24146773; (TS17, RNA in situ) PMID:20059953; 2 more
- Foxred2: (TS28, knock-in reporter) PMID:24194600
- Fpgs: (TS28, RT-PCR)
- Fras1: (TS20, immunohistochemistry) PMID:24101214; (TS28, RT-PCR) PMID:17462874
- Frat2: (TS22, RNA in situ) PMID:14681479
- Frem1 (Fras1 related extracellular matrix protein 1): (TS28, RT-PCR) PMID:17462874
- Frem2: (TS28, RT-PCR) PMID:17462874
- Frem3 (Fras1 related extracellular matrix protein 3): (TS28, RT-PCR) PMID:17462874
- Frk: (TS28, RT-PCR)
- Frmd7: (TS27, western) PMID:19892780
- Frs2: (TS28, knock-in reporter) PMID:24194600
- Frzb: (TS28, RT-PCR)
- Fscn1: (TS28, knock-in reporter) PMID:24194600; (TS20, RNA in situ) PMID:15465486
- Fst: (TS20, RT-PCR) PMID:29593116; (TS21, RNA in situ) PMID:7821227
- Fstl1: (TS28, RT-PCR) PMID:20861081; (TS28, knock-in reporter) PMID:24194600
- Fth1: (TS28, knock-in reporter) PMID:24194600; (TS22, RNA in situ) PMID:14681479
- Fubp1: (TS19, RNA in situ) PMID:20059953; (TS15, RNA in situ) PMID:20059953; 1 more
- Fubp3: (TS22, RNA in situ) PMID:14681479
- Furin: (TS28, knock-in reporter) PMID:24194600
- Fus: (TS28, knock-in reporter) PMID:24194600; (TS19, RNA in situ) PMID:20059953; 3 more
- Fyn (Fyn proto-oncogene, Src family tyrosine kinase): (TS22, RNA in situ) PMID:14681479
- Fzd1: (TS28, RT-PCR); (TS19, RNA in situ) PMID:18364260; 2 more
- Fzd10: (TS28, RT-PCR); (TS20, RNA in situ) PMID:28126591; 2 more
- Fzd2: (TS22, RNA in situ) PMID:14681479; (TS28, knock-in reporter) PMID:24194600
- Fzd3: (TS22, RNA in situ) PMID:14681479; (TS19, RNA in situ) PMID:18364260
- Fzd4: (TS22, RNA in situ) PMID:14681479; (TS28, knock-in reporter) PMID:24194600; 1 more
- Fzd5: (TS22, RNA in situ) PMID:14681479; (TS17, RNA in situ) PMID:11335128; 1 more
- Fzd6: (TS14, RNA in situ) PMID:10559494; (TS19, RNA in situ) PMID:18364260; 4 more
- Fzd7: (TS19, RNA in situ) PMID:18364260; (TS22, RNA in situ) PMID:14681479
- Fzd8: (TS19, RNA in situ) PMID:18364260; (TS22, RNA in situ) PMID:14681479; 1 more
- Fzr1 (fizzy and cell division cycle 20 related 1): (TS28, knock-in reporter) PMID:24194600
- G3bp1: (TS22, RNA in situ) PMID:14681479
- G6pc3: (TS22, RNA in situ) PMID:14681479
- Gaa: (TS28, RNA in situ) PMID:10233847
- Gabarapl2: (TS28, knock-in reporter) PMID:24194600
- Gabbr1: (TS28, RT-PCR)
- Gabpa: (TS28, northern) PMID:15656975; (TS22, RNA in situ) PMID:14681479; 4 more
- Gabpb1: (TS28, northern) PMID:15656975; (TS28, RT-PCR) PMID:15656975
- Gabra3: (TS28, RT-PCR)
- Gabra4: (TS28, RT-PCR)
- Gabrb1: (TS22, RNA in situ) PMID:14681479
- Gabrb2: (TS22, RNA in situ) PMID:14681479
- Gabrp: (TS28, RT-PCR)
- Gabrq: (TS28, RT-PCR)
- Gad1: (TS28, RT-PCR)
- Gad2: (TS28, RT-PCR); (TS22, RNA in situ) PMID:14681479
- Gadd45g: (TS22, RNA in situ) PMID:14681479
- Gal: (TS28, RT-PCR)
- Galk1: (TS22, RNA in situ) PMID:14681479
- Galnt1: (TS22, RNA in situ) PMID:14681479
- Galnt14 (polypeptide N-acetylgalactosaminyltransferase 14): (TS22, RNA in situ) PMID:14681479
- Galnt17: (TS28, knock-in reporter) PMID:24194600; (TS22, RNA in situ) PMID:14681479
- Galnt18: (TS22, RNA in situ) PMID:14681479
- Galnt7 (polypeptide N-acetylgalactosaminyltransferase 7): (TS22, RNA in situ) PMID:14681479
- Galnt9: (TS22, RNA in situ) PMID:14681479
- Galntl6: (TS22, RNA in situ) PMID:14681479
- Ganab (alpha glucosidase 2 alpha neutral subunit): (TS22, RNA in situ) PMID:14681479
- Gapdh: (TS22, RNA in situ) PMID:14681479
- Gart: (TS28, RT-PCR) PMID:12466854; (TS22, RNA in situ) PMID:14681479; 1 more
- Gas1: (TS20, RNA in situ) PMID:19449303; (TS28, RT-PCR); 1 more
- Gas5: (TS22, RNA in situ) PMID:14681479
- Gas6 (growth arrest specific 6): (TS28, knock-in reporter) PMID:24194600
- Gata2: (TS19, RNA in situ) PMID:24146773; (TS19, RNA in situ) PMID:20059953; 2 more
- Gata3 (GATA binding protein 3): (TS16, RNA in situ) PMID:7956841; (TS22, RNA in situ) PMID:14681479; 3 more
- Gata3un: (TS28, RT-PCR) PMID:28819115
- Gatad1 (GATA zinc finger domain containing 1): (TS27, RT-PCR) PMID:12062807; (TS21, RT-PCR) PMID:12062807; 2 more
- Gatd3a: (TS28, RT-PCR) PMID:12466854; (TS17, RNA in situ) PMID:12466854
- Gbe1: (TS22, RNA in situ) PMID:14681479
- Gbp2: (TS22, RNA in situ) PMID:14681479
- Gcat (glycine C-acetyltransferase (2-amino-3-ketobutyrate-coenzyme A ligase)): (TS22, RNA in situ) PMID:14681479
- Gcdh: (TS28, RT-PCR)
- Gch1 (GTP cyclohydrolase 1): (TS22, RNA in situ) PMID:14681479
- Gck: (TS22, RNA in situ) PMID:14681479; (TS28, RT-PCR)
- Gcnt1: (TS22, RNA in situ) PMID:14681479
- Gcsam: (TS28, RT-PCR)
- Gdi2: (TS22, RNA in situ) PMID:14681479
- Gdnf: (TS28, RT-PCR); (TS22, RNA in situ) PMID:8808409
- Get1: (TS17, RNA in situ) PMID:12466854; (TS28, knock-in reporter) PMID:24194600; 2 more
- Gfap: (TS26, immunohistochemistry) PMID:18985738
- Gfi1 (growth factor independent 1 transcription repressor): (TS20, RNA in situ) PMID:12441305
- Gfi1b: (TS28, knock-in reporter) PMID:24194600
- Gfod1: (TS28, knock-in reporter) PMID:24194600
- Gfod2: (TS28, knock-in reporter) PMID:24194600
- Gfpt1: (TS28, knock-in reporter) PMID:24194600
- Gga1: (TS28, knock-in reporter) PMID:24194600
- Ggn: (TS28, RT-PCR) PMID:23451117
- Ggt7 (gamma-glutamyltransferase 7): (TS22, RNA in situ) PMID:14681479
- Ghitm: (TS22, RNA in situ) PMID:14681479
- Ghr: (TS28, RT-PCR)
- Ghrh: (TS28, RT-PCR)
- Gins1: (TS22, RNA in situ) PMID:14681479
- Gipc1: (TS27, western) PMID:10414980; (TS12, RNA in situ) PMID:26013465
- Gja1: (TS27, immunohistochemistry) PMID:18946008; (TS16, immunohistochemistry) PMID:1315676; 3 more
- Gja10: (TS28, northern) PMID:10329667
- Gja8: (TS28, knock-in reporter) PMID:24194600
- Gjb3: (TS28, knock-in reporter) PMID:24194600
- Gjc1 (gap junction protein, gamma 1): (TS28, knock-in reporter) PMID:24194600
- Gjd4 (gap junction protein, delta 4): (TS27, RT-PCR) PMID:15466892; (TS27, western) PMID:15466892; 2 more
- Gla: (TS28, RT-PCR)
- Glce: (TS22, RNA in situ) PMID:14681479
- Gldc: (TS22, RNA in situ) PMID:14681479
- Gli1: (TS17, RNA in situ) PMID:20059953; (TS17, RNA in situ) PMID:24146773; 4 more
- Gli2: (TS23, RNA in situ) PMID:12385751
- Gli3: (TS17, RNA in situ) PMID:12435361; (TS17, RNA in situ) PMID:22234993; 3 more
- Glis1: (TS23, RNA in situ) PMID:12385751
- Glra3: (TS28, RT-PCR)
- Glrp1: (TS28, RT-PCR)
- Glrx3: (TS28, knock-in reporter) PMID:24194600
- Gls: (TS22, RNA in situ) PMID:14681479
- Glud1: (TS22, RNA in situ) PMID:14681479
- Glul: (TS22, RNA in situ) PMID:14681479
- Gm20186: (TS22, RNA in situ) PMID:14681479
- Gm40264: (TS28, RT-PCR) PMID:28335007; (TS22, RNA in situ) PMID:28335007
- Gmcl1 (germ cell-less, spermatogenesis associated 1): (TS15, RNA in situ) PMID:20059953
- Gmds: (TS22, RNA in situ) PMID:14681479
- Gmppa: (TS28, northern) PMID:24035193
- Gmppb: (TS22, RNA in situ) PMID:14681479
- Gmpr: (TS22, RNA in situ) PMID:14681479
- Gmpr2: (TS22, RNA in situ) PMID:14681479
- Gmps: (TS22, RNA in situ) PMID:14681479
- Gnai2 (G protein subunit alpha i2): (TS22, RNA in situ) PMID:14681479
- Gnao1: (TS22, RNA in situ) PMID:14681479; (TS28, knock-in reporter) PMID:24194600
- Gnat1: (TS28, RT-PCR) PMID:26876013; (TS28, western) PMID:27008858
- Gnat2 (G protein subunit alpha transducin 2): (TS28, RT-PCR) PMID:26876013
- Gnb1: (TS28, western) PMID:27008858; (TS27, RT-PCR) PMID:20186915; 1 more
- Gnb2: (TS27, RT-PCR) PMID:20186915
- Gnb3 (guanine nucleotide binding protein (G protein), beta 3): (TS27, RT-PCR) PMID:20186915
- Gnb4: (TS27, RT-PCR) PMID:20186915
- Gnb5: (TS28, knock-in reporter) PMID:24194600; (TS27, RT-PCR) PMID:20186915
- Gnpat: (TS22, RNA in situ) PMID:14681479
- Gnpda2: (TS28, knock-in reporter) PMID:24194600
- Gnpnat1 (glucosamine-phosphate N-acetyltransferase 1): (TS22, RNA in situ) PMID:14681479
- Gns: (TS22, RNA in situ) PMID:14681479
- Golga4: (TS22, RNA in situ) PMID:14681479
- Golga7: (TS28, knock-in reporter) PMID:24194600
- Got1: (TS22, RNA in situ) PMID:14681479
- Got2: (TS22, RNA in situ) PMID:14681479
- Gpam: (TS22, RNA in situ) PMID:14681479
- Gpc4: (TS17, RNA in situ) PMID:15830372
- Gpd2: (TS22, RNA in situ) PMID:14681479
- Gpi1 (glucose-6-phosphate isomerase 1): (TS22, RNA in situ) PMID:14681479
- Gpnmb: (TS19, RNA in situ) PMID:19493314; (TS28, knock-in reporter) PMID:24194600
- Gpr101: (TS22, RNA in situ) PMID:14681479
- Gpr137b: (TS28, knock-in reporter) PMID:24194600
- Gpr139: (TS28, knock-in reporter) PMID:24194600
- Gpr143: (TS27, RT-PCR) PMID:11095635; (TS26, RT-PCR) PMID:11095635; 7 more
- Gpr151 (G protein-coupled receptor 151): (TS28, RT-PCR)
- Gpr158: (TS28, knock-in reporter) PMID:24194600
- Gpr19: (TS28, RT-PCR)
- Gpr20: (TS28, knock-in reporter) PMID:24194600
- Gpr3: (TS28, RT-PCR)
- Gpr37: (TS28, RT-PCR)
- Gpr6: (TS28, RT-PCR)
- Gpr65: (TS28, RT-PCR)
- Gpr83: (TS28, RT-PCR)
- Gpr87: (TS28, knock-in reporter) PMID:24194600
- Gprc5b: (TS28, knock-in reporter) PMID:24194600
- Gpsm1: (TS28, knock-in reporter) PMID:24194600
- Gpsm2: (TS28, RT-PCR) PMID:19122831; (TS28, western) PMID:19122831; 1 more
- Gpt2: (TS22, RNA in situ) PMID:14681479
- Gpx1: (TS28, knock-in reporter) PMID:24194600; (TS22, RNA in situ) PMID:14681479
- Gpx3: (TS22, RNA in situ) PMID:14681479
- Gpx4: (TS19, RNA in situ) PMID:16458079; (TS28, knock-in reporter) PMID:24194600; 2 more
- Gpx6: (TS22, RNA in situ) PMID:14681479
- Gpx7: (TS22, RNA in situ) PMID:14681479
- Gpx8: (TS22, RNA in situ) PMID:14681479
- Grb2: (TS28, RT-PCR)
- Grcc10: (TS28, knock-in reporter) PMID:24194600
- Grem1: (TS20, RT-PCR) PMID:29593116
- Gria1: (TS28, RT-PCR); (TS22, RNA in situ) PMID:14681479
- Gria2: (TS28, RT-PCR)
- Gria4: (TS28, RT-PCR)
- Grid1: (TS28, RT-PCR)
- Grid2: (TS28, RT-PCR)
- Grik1: (TS17, RNA in situ) PMID:12466854
- Grik2: (TS28, RT-PCR)
- Grik5: (TS28, knock-in reporter); (TS28, RT-PCR)
- Grin1: (TS22, RNA in situ) PMID:14681479
- Grin2a: (TS28, RT-PCR)
- Grin2b: (TS28, RT-PCR)
- Grin2c: (TS28, RT-PCR)
- Grk1 (G protein-coupled receptor kinase 1): (TS28, western) PMID:27008858
- Grk5: (TS28, RT-PCR); (TS28, knock-in reporter) PMID:24194600
- Grm1: (TS28, RT-PCR); (TS22, RNA in situ) PMID:14681479
- Grm3: (TS22, RNA in situ) PMID:14681479; (TS28, RT-PCR)
- Grm7 (glutamate receptor, metabotropic 7): (TS28, RT-PCR)
- Grm8: (TS28, RT-PCR)
- Gsc: (TS28, RT-PCR) PMID:9598346
- Gsc2: (TS28, RT-PCR) PMID:9598346
- Gsdme: (TS28, RT-PCR)
- Gsk3b: (TS28, RT-PCR)
- Gsn: (TS22, RNA in situ) PMID:14681479
- Gss: (TS22, RNA in situ) PMID:14681479
- Gsta4: (TS22, RNA in situ) PMID:14681479
- Gstm1: (TS22, RNA in situ) PMID:14681479
- Gstm2 (glutathione S-transferase, mu 2): (TS22, RNA in situ) PMID:14681479
- Gstm5: (TS22, RNA in situ) PMID:14681479
- Gsto1: (TS22, RNA in situ) PMID:14681479
- Gstp1: (TS22, RNA in situ) PMID:14681479
- Gstp2: (TS22, RNA in situ) PMID:14681479
- Gstt1: (TS22, RNA in situ) PMID:14681479
- Gstt2 (glutathione S-transferase, theta 2): (TS28, RT-PCR)
- Gstz1: (TS22, RNA in situ) PMID:14681479
- Gsx1: (TS28, RT-PCR); (TS22, RNA in situ) PMID:14681479
- Gtf2e1: (TS22, RNA in situ) PMID:14681479
- Gtf2i (general transcription factor II I): (TS14, immunohistochemistry) PMID:20642858
- Gtf2ird1: (TS27, knock-in reporter) PMID:17239664; (TS17, immunohistochemistry) PMID:12971990
- Gtf3c2: (TS22, RNA in situ) PMID:14681479
- Gtpbp2: (TS28, knock-in reporter) PMID:24194600
- Guca1a: (TS28, RT-PCR) PMID:23142158; (TS27, RT-PCR) PMID:23142158; 2 more
- Gucy1a1: (TS22, RNA in situ) PMID:14681479
- Gucy1b1: (TS22, RNA in situ) PMID:14681479
- Gucy2g: (TS28, RT-PCR) PMID:14713286
- Guk1: (TS22, RNA in situ) PMID:14681479
- Gusb (glucuronidase, beta): (TS22, RNA in situ) PMID:14681479
- Gys1: (TS22, RNA in situ) PMID:14681479
- Gzf1: (TS19, RNA in situ) PMID:20059953
- Gzmk: (TS28, RT-PCR) PMID:10407175
- H19: (TS24, RNA in situ) PMID:19449303; (TS20, RNA in situ) PMID:19449303
- H1f10: (TS28, knock-in reporter) PMID:24194600
- H2-D1 (histocompatibility 2, D region locus 1): (TS28, RT-PCR)
- H2-DMa: (TS28, RT-PCR)
- H2-DMb1: (TS28, RT-PCR)
- H2bc4: (TS28, RT-PCR) PMID:12466854; (TS17, RNA in situ) PMID:12466854; 1 more
- H3f3b: (TS28, knock-in reporter) PMID:24194600
- Hace1: (TS28, knock-in reporter) PMID:24194600
- Hacl1: (TS28, knock-in reporter) PMID:24194600
- Hadh: (TS28, RT-PCR); (TS22, RNA in situ) PMID:14681479
- Hadha: (TS22, RNA in situ) PMID:14681479
- Hagh: (TS22, RNA in situ) PMID:14681479
- Haghl: (TS22, RNA in situ) PMID:14681479
- Hap1: (TS22, RNA in situ) PMID:14681479
- Hapln1: (TS28, knock-in reporter) PMID:24194600
- Hars1 (histidyl-tRNA synthetase 1): (TS22, RNA in situ) PMID:14681479; (TS28, RT-PCR)
- Haus6 (HAUS augmin-like complex, subunit 6): (TS22, RNA in situ) PMID:14681479
- Hccs: (TS28, RT-PCR)
- Hdac1: (TS21, RNA in situ) PMID:20979029
- Hdac10: (TS28, knock-in reporter) PMID:24194600
- Hdac5: (TS19, RNA in situ) PMID:20059953
- Hdac7: (TS17, RNA in situ) PMID:20059953; (TS19, RNA in situ) PMID:20059953
- Hddc3: (TS28, knock-in reporter) PMID:24194600
- Hecw1: (TS22, RNA in situ) PMID:14681479
- Heg1: (TS28, knock-in reporter) PMID:24194600
- Hemgn: (TS28, knock-in reporter) PMID:24194600
- Hemk2: (TS17, RNA in situ) PMID:12466854; (TS28, RT-PCR) PMID:12466854
- Hepacam: (TS22, RNA in situ) PMID:14681479
- Herpud2: (TS28, knock-in reporter) PMID:24194600
- Hes1 (hes family bHLH transcription factor 1): (TS17, RNA in situ) PMID:16766699; (TS17, RNA in situ) PMID:20059953; 6 more
- Hes2: (TS17, RNA in situ) PMID:20059953
- Hes3 (hes family bHLH transcription factor 3): (TS22, RNA in situ) PMID:14681479
- Hes5: (TS18, RNA in situ) PMID:28675662
- Hes6: (TS17, RNA in situ) PMID:20059953; (TS22, RNA in situ) PMID:14681479
- Hesx1: (TS13, RNA in situ) PMID:17931718
- Hexb: (TS22, RNA in situ) PMID:14681479
- Hgd: (TS22, RNA in situ) PMID:14681479
- Hgf: (TS28, RT-PCR)
- Hgsnat: (TS22, RT-PCR) PMID:25859010; (TS27, RT-PCR) PMID:25859010; 1 more
- Hhip: (TS28, RT-PCR) PMID:31202927
- Hif1a: (TS17, RNA in situ) PMID:20059953; (TS19, RNA in situ) PMID:20059953
- Higd2a: (TS28, knock-in reporter) PMID:24194600
- Hip1r (huntingtin interacting protein 1 related): (TS23, immunohistochemistry) PMID:24712472
- Hipk2: (TS22, RNA in situ) PMID:14681479
- Hjv: (TS20, RNA in situ) PMID:14678836
- Hk1: (TS22, RNA in situ) PMID:14681479
- Hk2: (TS22, RNA in situ) PMID:14681479
- Hkdc1: (TS22, RNA in situ) PMID:14681479
- Hlcs: (TS17, RNA in situ) PMID:12466854
- Hmbox1: (TS17, RNA in situ) PMID:20059953
- Hmbs: (TS28, knock-in reporter) PMID:24194600
- Hmga1: (TS20, RNA in situ) PMID:8957086
- Hmga2: (TS22, RNA in situ) PMID:30786278; (TS17, RNA in situ) PMID:30786278; 1 more
- Hmgb2: (TS17, RNA in situ) PMID:20059953; (TS19, RNA in situ) PMID:20059953
- Hmgcs1: (TS22, RNA in situ) PMID:14681479; (TS19, RNA in situ) PMID:24146773; 1 more
- Hmgn1: (TS21, immunohistochemistry) PMID:18502697; (TS17, RNA in situ) PMID:12466854; 5 more
- Hmgn2: (TS17, RNA in situ) PMID:20059953; (TS17, immunohistochemistry) PMID:18502697; 5 more
- Hmgn3 (high mobility group nucleosomal binding domain 3): (TS24, RT-PCR) PMID:18502697; (TS21, immunohistochemistry) PMID:18502697
- Hmgn5: (TS28, northern) PMID:10692437
- Hmox1: (TS22, RNA in situ) PMID:14681479
- Hmox2: (TS22, RNA in situ) PMID:14681479
- Hmx1: (TS17, RNA in situ) PMID:9628823; (TS18, RNA in situ) PMID:15618518; 1 more
- Hmx2: (TS19, RNA in situ) PMID:20059953; (TS17, RNA in situ) PMID:20059953
- Hnf1b: (TS22, RNA in situ) PMID:14681479
- Hnf4a: (TS28, RT-PCR) PMID:18803630
- Hnrnpab: (TS17, RNA in situ) PMID:20059953; (TS17, RNA in situ) PMID:24146773
- Hnrnpdl: (TS22, RNA in situ) PMID:14681479
- Homer1: (TS22, RNA in situ) PMID:14681479
- Homez (homeodomain leucine zipper-encoding gene): (TS17, RNA in situ) PMID:12925734; (TS19, RNA in situ) PMID:12925734; 1 more
- Hoxa2: (TS22, RNA in situ) PMID:14681479
- Hoxd11: (TS22, RNA in situ) PMID:14681479
- Hpgds: (TS22, RNA in situ) PMID:14681479
- Hprt1: (TS22, RNA in situ) PMID:14681479
- Hpse2: (TS22, RT-PCR) PMID:25145936; (TS25, RT-PCR) PMID:25145936
- Hr: (TS28, RT-PCR) PMID:10536052
- Hras: (TS21, RNA in situ) PMID:15558479
- Hs6st1: (TS22, RNA in situ) PMID:14681479
- Hsd11b1: (TS22, RNA in situ) PMID:14681479
- Hsd17b10: (TS22, RNA in situ) PMID:14681479
- Hsd17b11: (TS28, knock-in reporter) PMID:24194600; (TS24, RNA in situ) PMID:19449303
- Hsd17b12: (TS22, RNA in situ) PMID:14681479
- Hsd17b4: (TS22, RNA in situ) PMID:14681479
- Hsd17b7: (TS15, RNA in situ) PMID:18669642; (TS22, RNA in situ) PMID:14681479
- Hsd3b4: (TS22, RNA in situ) PMID:14681479
- Hsd3b8: (TS22, RNA in situ) PMID:14681479
- Hsd3b9 (hydroxy-delta-5-steroid dehydrogenase, 3 beta- and steroid delta-isomerase 9): (TS22, RNA in situ) PMID:14681479
- Hsf1: (TS28, knock-in reporter) PMID:24194600
- Hsf2: (TS28, knock-in reporter) PMID:24194600
- Hsf2bp: (TS17, RNA in situ) PMID:12466854; (TS28, RT-PCR) PMID:12466854
- Hsf3: (TS19, RNA in situ) PMID:20059953
- Hsp90aa1 (heat shock protein 90, alpha (cytosolic), class A member 1): (TS21, northern) PMID:8974842; (TS21, RNA in situ) PMID:8974842; 4 more
- Hsp90ab1: (TS21, northern) PMID:8974842; (TS21, RNA in situ) PMID:8974842; 7 more
- Hspa13: (TS22, RNA in situ) PMID:12466854; (TS17, RNA in situ) PMID:12466854; 1 more
- Hspa1l: (TS28, RT-PCR)
- Hspa4l: (TS28, RT-PCR)
- Hspa5: (TS28, knock-in reporter) PMID:24194600; (TS28, RT-PCR)
- Hspa8: (TS22, RNA in situ) PMID:8974842; (TS21, northern) PMID:8974842; 3 more
- Hspb1: (TS28, RT-PCR); (TS28, knock-in reporter) PMID:24194600
- Hspb2: (TS28, knock-in reporter) PMID:24194600
- Hspb7 (heat shock protein family B (small) member 7): (TS22, RNA in situ) PMID:14681479
- Hspb8: (TS22, RNA in situ) PMID:14681479
- Hspd1: (TS20, RNA in situ) PMID:8974842; (TS21, northern) PMID:8974842; 2 more
- Hspg2: (TS16, immunohistochemistry) PMID:8951060; (TS28, RT-PCR)
- Hsph1: (TS28, RT-PCR)
- Htr1a: (TS28, RT-PCR)
- Htr1b: (TS28, knock-in reporter) PMID:24194600; (TS28, RT-PCR)
- Htr1d: (TS28, knock-in reporter) PMID:24194600; (TS28, RT-PCR)
- Htr1f (5-hydroxytryptamine (serotonin) receptor 1F): (TS28, RT-PCR); (TS28, knock-in reporter) PMID:24194600
- Htr2a: (TS28, RT-PCR); (TS26, RT-PCR) PMID:9465310
- Htr2b: (TS28, RT-PCR)
- Htr2c: (TS28, RT-PCR)
- Htr3a: (TS28, RT-PCR)
- Htr5a: (TS28, RT-PCR)
- Htr5b: (TS28, RT-PCR)
- Htr7: (TS28, RT-PCR)
- Htra4: (TS28, RT-PCR) PMID:26353049
- Hunk: (TS22, RNA in situ) PMID:12466854; (TS17, RNA in situ) PMID:12466854; 1 more
- Hyal3: (TS22, RNA in situ) PMID:14681479
- Iars1: (TS22, RNA in situ) PMID:14681479
- Iars2: (TS22, RNA in situ) PMID:14681479
- Ica1: (TS28, knock-in reporter) PMID:24194600
- Icmt: (TS28, northern) PMID:12105862; (TS22, RNA in situ) PMID:14681479
- Icosl: (TS17, RNA in situ) PMID:12466854; (TS28, RT-PCR) PMID:12466854
- Id1 (inhibitor of DNA binding 1, HLH protein): (TS28, RT-PCR)
- Id2: (TS19, RNA in situ) PMID:20059953; (TS17, RNA in situ) PMID:20059953
- Id3: (TS15, RNA in situ) PMID:20059953; (TS15, RNA in situ) PMID:24146773; 4 more
- Ide: (TS22, RNA in situ) PMID:14681479
- Idh1: (TS22, RNA in situ) PMID:14681479
- Idh2: (TS28, knock-in reporter) PMID:24194600; (TS28, RT-PCR); 1 more
- Idh3a: (TS22, RNA in situ) PMID:14681479
- Idh3g: (TS22, RNA in situ) PMID:14681479
- Idi1: (TS22, RNA in situ) PMID:14681479
- Ifit1: (TS22, RNA in situ) PMID:14681479
- Ifit3: (TS22, RNA in situ) PMID:14681479
- Ifnar1: (TS28, RT-PCR) PMID:12466854; (TS17, RNA in situ) PMID:12466854; 2 more
- Ifnar2: (TS28, RT-PCR) PMID:12466854; (TS28, northern) PMID:11154225; 1 more
- Ifng: (TS28, knock-in reporter) PMID:24194600
- Ifngr2: (TS28, RT-PCR) PMID:12466854; (TS22, RNA in situ) PMID:12466854; 2 more
- Ift140: (TS28, RT-PCR) PMID:31238004
- Ift22: (TS28, knock-in reporter) PMID:24194600
- Ift38: (TS28, RT-PCR) PMID:23351563
- Ift74: (TS28, knock-in reporter) PMID:24194600
- Ift88: (TS28, knock-in reporter) PMID:24194600
- Igf1: (TS22, RNA in situ) PMID:14681479
- Igf1r (insulin-like growth factor I receptor): (TS28, RT-PCR)
- Igf2: (TS22, RNA in situ) PMID:14681479; (TS20, RNA in situ) PMID:19449303; 2 more
- Igf2bp1: (TS20, knock-in reporter) PMID:15121863; (TS22, knock-in reporter) PMID:15121863
- Igf2r: (TS28, RT-PCR)
- Igfbp5 (insulin-like growth factor binding protein 5): (TS24, RNA in situ) PMID:19449303; (TS27, RNA in situ) PMID:19449303
- Igfbp7: (TS17, RNA in situ) PMID:26238476; (TS28, RT-PCR)
- Igfbpl1: (TS22, RNA in situ) PMID:14681479
- Igh-V7183: (TS28, RT-PCR)
- Igkc: (TS28, RT-PCR)
- Iglon5: (TS24, RNA in situ) PMID:34599206
- Igsf11: (TS28, knock-in reporter) PMID:24194600
- Igsf5: (TS28, RT-PCR) PMID:12466854; (TS17, RNA in situ) PMID:12466854
- Ikzf5: (TS20, knock-in reporter) PMID:24194600; (TS28, knock-in reporter) PMID:24194600
- Il10rb: (TS17, RNA in situ) PMID:12466854; (TS22, RNA in situ) PMID:12466854; 2 more
- Il17rd: (TS20, RNA in situ) PMID:11960706
- Il20ra (interleukin 20 receptor, alpha): (TS28, knock-in reporter) PMID:24194600
- Il2rg: (TS28, RT-PCR)
- Il33: (TS28, knock-in reporter) PMID:24194600
- Il6ra: (TS28, knock-in reporter) PMID:24194600
- Il6st: (TS28, knock-in reporter) PMID:24194600
- Ilk: (TS28, knock-in reporter) PMID:24194600; (TS28, RT-PCR)
- Ilrun: (TS28, knock-in reporter) PMID:24194600
- Impa1: (TS22, RNA in situ) PMID:14681479
- Impdh2: (TS22, RNA in situ) PMID:14681479
- Impg2: (TS23, RT-PCR) PMID:12589770; (TS26, RT-PCR) PMID:12589770
- Inf2: (TS28, knock-in reporter) PMID:24194600
- Ing2: (TS17, RNA in situ) PMID:20059953; (TS15, RNA in situ) PMID:20059953; 2 more
- Ing3: (TS17, RNA in situ) PMID:24146773; (TS17, RNA in situ) PMID:20059953
- Ing5: (TS15, RNA in situ) PMID:20059953
- Inhba: (TS21, RNA in situ) PMID:7821227
- Inhbb: (TS20, RNA in situ) PMID:7821227; (TS21, RNA in situ) PMID:7821227
- Inmt: (TS22, RNA in situ) PMID:14681479
- Inpp1: (TS22, RNA in situ) PMID:14681479
- Inpp4a: (TS28, RT-PCR) PMID:17540781
- Inpp5e: (TS28, knock-in reporter) PMID:24194600; (TS22, RNA in situ) PMID:14681479
- Ins2: (TS28, RT-PCR)
- Insig1: (TS28, RT-PCR) PMID:27008858
- Insl5: (TS28, RT-PCR)
- Insm1: (TS22, RNA in situ) PMID:14681479
- Insm2: (TS17, RNA in situ) PMID:20059953; (TS15, RNA in situ) PMID:20059953
- Ints10: (TS28, knock-in reporter) PMID:24194600
- Ints12: (TS28, knock-in reporter) PMID:24194600
- Invs: (TS15, RNA in situ) PMID:20059953
- Ip6k1: (TS22, RNA in situ) PMID:14681479
- Ip6k2: (TS22, RNA in situ) PMID:14681479
- Ipo8: (TS28, knock-in reporter) PMID:24194600
- Ipp: (TS28, knock-in reporter) PMID:24194600
- Ippk (inositol 1,3,4,5,6-pentakisphosphate 2-kinase): (TS28, knock-in reporter) PMID:24194600; (TS22, RNA in situ) PMID:14681479
- Iqub: (TS28, knock-in reporter) PMID:24194600
- Irak2: (TS28, knock-in reporter) PMID:24194600
- Ireb2: (TS28, RT-PCR) PMID:23135277
- Irf1: (TS15, RNA in situ) PMID:20059953
- Irf2: (TS17, RNA in situ) PMID:20059953
- Irf2bp1: (TS15, RNA in situ) PMID:20059953
- Irf3: (TS17, RNA in situ) PMID:20059953
- Irf4 (interferon regulatory factor 4): (TS15, RNA in situ) PMID:20059953
- Irf5: (TS15, RNA in situ) PMID:20059953
- Irf6: (TS19, RNA in situ) PMID:20059953
- Irf9: (TS15, RNA in situ) PMID:20059953; (TS28, RT-PCR)
- Irgm1: (TS28, RT-PCR)
- Irs1: (TS28, RT-PCR)
- Irs4: (TS24, RNA in situ) PMID:19449303; (TS20, RNA in situ) PMID:19449303
- Irx1 (Iroquois homeobox 1): (TS22, RNA in situ) PMID:14681479; (TS19, RNA in situ) PMID:20059953; 4 more
- Irx2: (TS15, RNA in situ) PMID:20059953; (TS15, RNA in situ) PMID:24146773; 3 more
- Irx3: (TS25, RNA in situ) PMID:9817915; (TS19, RNA in situ) PMID:24146773; 8 more
- Irx4 (Iroquois homeobox 4): (TS15, RNA in situ) PMID:20059953
- Irx5: (TS15, RNA in situ) PMID:20059953; (TS15, RNA in situ) PMID:24146773; 4 more
- Irx6: (TS15, RNA in situ) PMID:20059953
- Isca1: (TS28, knock-in reporter) PMID:24194600
- Isl1: (TS22, RNA in situ) PMID:14681479
- Islr2: (TS22, RNA in situ) PMID:14681479
- Itch: (TS28, knock-in reporter) PMID:24194600
